Arthrogryposis multiplex congenita distal
Homo sapiens, Enrichr library Rare Diseases GeneRIF Gene Lists

Set type: genes associated with a disease
Resource: https://www.ncbi.nlm.nih.gov/gene/about-generif

Genes (19):
- SLC35A3 (solute carrier family 35 member A3)
- PIEZO2 (piezo type mechanosensitive ion channel component 2)
- TRPV4 (transient receptor potential cation channel subfamily V member 4)
- MYBPC1 (myosin binding protein C1)
- NALCN (sodium leak channel, non-selective)
- MYH1 (myosin heavy chain 1)
- SLC5A7 (solute carrier family 5 member 7)
- TNNI2 (troponin I2, fast skeletal type)
- MYH3 (myosin heavy chain 3)
- MYBPC3 (myosin binding protein C3)
- TGFB3 (transforming growth factor beta 3)
- MYH8 (myosin heavy chain 8)
- MYH2 (myosin heavy chain 2)
- BICD2 (BICD cargo adaptor 2)
- PMP22 (peripheral myelin protein 22)
- ECEL1 (endothelin converting enzyme like 1)
- TNNT3 (troponin T3, fast skeletal type)
- TPM2 (tropomyosin 2)
- SYNE1 (spectrin repeat containing nuclear envelope protein 1)
